Organism: Mus musculus
Source: Gene Ontology annotations
Aspect: biological process
Evidence codes: IBA biological aspect of ancestor; IDA direct assay; IEA electronic annotation; IGI genetic interaction; IMP mutant phenotype; ISO sequence orthology

Genes annotated directly (21):
- Mta2 (metastasis-associated gene family, member 2): acts upstream of or within, IMP PMID:20720167
- Gnas (GNAS complex locus): acts upstream of or within, IMP PMID:20427744
- Ctcf (CCCTC-binding factor): acts upstream of or within, IDA PMID:12461525; IMP (has input H19) PMID:14716017; IDA PMID:15143173 | involved in, IEA
- Hymai (hydatidiform mole associated and imprinted transcript): acts upstream of or within, IMP PMID:22723905
- Prmt7 (protein arginine N-methyltransferase 7): involved in, IDA PMID:17048991
- Zfp42 (zinc finger protein 42): acts upstream of or within, IMP PMID:21233130
- Arid4a (AT-rich interaction domain 4A): acts upstream of or within, IGI with Arid4b PMID:17043311 | involved in, IEA
- Trim28 (tripartite motif-containing 28): acts upstream of or within, IMP PMID:22442485
- Kcnq1ot1 (KCNQ1 overlapping transcript 1): acts upstream of or within, IDA PMID:15340049; IMP PMID:20573698
- Zdbf2 (zinc finger, DBF-type containing 2): acts upstream of or within, IMP PMID:27841881 | involved in, IBA
- Zfp57 (zinc finger protein 57): acts upstream of or within, IMP PMID:33500348
- Ctcfl (CCCTC-binding factor like): involved in, IDA PMID:17048991
- Dnmt3l (DNA methyltransferase 3-like): acts upstream of or within, IMP PMID:22723905 | involved in, IMP PMID:15318244
- Cdkn1c (cyclin dependent kinase inhibitor 1C): acts upstream of or within, IMP PMID:19276117
- Mecp2 (methyl CpG binding protein 2): acts upstream of or within, IMP (has input Dlx5) PMID:15608638; ISO
- Arid4b (AT-rich interaction domain 4B): acts upstream of or within, IGI with Arid4a PMID:17043311 | involved in, IEA
- Eed (embryonic ectoderm development): acts upstream of or within, IMP PMID:12627233
- Kdm1b (lysine (K)-specific demethylase 1B): acts upstream of or within, IMP PMID:19727073 | involved in, IMP PMID:19727073
- Gabrb3 (GABRB3, gamma-aminobutyric acid type A receptor subunit beta 3): involved in, IMP PMID:15878204
- Dnmt3a (DNA methyltransferase 3A): acts upstream of or within, IMP PMID:15215868 | involved in, IMP PMID:15215868
- Ndn (necdin, MAGE family member): acts upstream of or within, IMP PMID:10508517

Further genes annotated to more specific terms (7):
- Dnmt3b (DNA methyltransferase 3B)
- Gsk3a (glycogen synthase kinase 3 alpha)
- Gsk3b (glycogen synthase kinase 3 beta)
- Mycn (Mycn proto-oncogene, bHLH transcription factor)
- Pik3ca (phosphatidylinositol-4,5-bisphosphate 3-kinase catalytic subunit alpha)
- Prdm14 (PR domain containing 14)
- Smchd1 (SMC hinge domain containing 1)

GO term: genomic imprinting
The establishment of epigenetic modifications (imprints) during gametogenesis, and propagation of these imprints during the organism's life. Genomic imprinting leads to an asymmetry between the maternal and paternal alleles and differential expression of the corresponding alleles. This can happen through heterochromatin formation or differential chromatin loop formation.
Identifier: GO:0071514
Synonyms: DNA imprinting; establishment of genomic imprinting; genetic imprinting
Parent terms: is a epigenetic programming of gene expression; part of germ cell development
Child terms with annotated genes: inactivation of paternal X chromosome by genomic imprinting (2); autosome genomic imprinting (8)
